# insulin receptor internalization

Organism: Gallus gallus
Source: Gene Ontology annotations
Aspect: biological process
Evidence codes: IEA electronic annotation; ISS sequence or structural similarity

A receptor-mediated endocytosis process that results in the movement of an insulin receptor from the plasma membrane to the inside of the cell.

Genes annotated directly (2):
- CAV1 (caveolin 1): involved in, IEA
- LMBRD1 (LMBR1 domain containing 1): involved in, IEA; ISS

Identifier: GO:0038016
Parent terms: is a receptor internalization
